Organism: Arabidopsis thaliana
Source: Gene Ontology annotations
Aspect: biological process
Evidence codes: IEA electronic annotation

Genes annotated directly (1):
- PMT5 (polyol/monosaccharide transporter 5): involved in, IEA

GO term: D-xylose transmembrane transport
The process in which D-xylose is transported across a lipid bilayer, from one side of a membrane to the other. D-xylose (the naturally occurring enantiomer is always D-) is a constituent of plant polysaccharides.
Identifier: GO:0015753
Parent terms: is a pentose transmembrane transport
